Organism: Mus musculus
Source: miEAA, miRTarBase mature

microRNAs (4):
mmu-let-7b-5p, mmu-miR-149-5p, mmu-miR-301b-3p, mmu-miR-19b-3p

microRNA set: Trib2
